Organism: Caenorhabditis elegans
Source: Alliance of Genome Resources disease annotations
Evidence codes: IEA electronic annotation

Associated genes (2):
- lsd-1 (Lysine-specific histone demethylase): implicated via orthology, IEA based on KDM1A (Hsa)
- spr-5 (Lysine-specific histone demethylase 1): implicated via orthology, IEA based on KDM1A (Hsa)

Further genes annotated to more specific terms (2):
gsa-1, T28F4.4

Disease: ACTH-independent macronodular adrenal hyperplasia
A primary hyperaldosteronism characterized by multiple bilateral adrenocortical nodules that cause a striking enlargement of the adrenal gland and production of an excess of cortisol.
Identifier: DOID:0111622
Synonyms: Cushing syndrome due to macronodular adrenal hyperplasia; massive macronodular adrenocortical disease; MMAD
Parent terms: is a primary hyperaldosteronism
Child terms with annotated genes: ACTH-independent macronodular adrenal hyperplasia 1 (1); ACTH-independent macronodular adrenal hyperplasia 2 (1)
